Organism: Drosophila melanogaster
Source: FlyBase phenotype annotations (phenotypic class, or the anatomical structure affected)

Genes whose perturbation gives this phenotype (10):
- sd (scalloped): sd<UCI>
- trx (trithorax): trx<JY21> PMID:10224264; trx<Z16> PMID:10224264; trx<1> PMID:10224264; 2 more
- Ubx (Ultrabithorax): Ubx<bx-34e>; Ubx<50.1> PMID:9017395; Ubx<abx-1>; 4 more
- Scr (Sex combs reduced): Scr<C1> (somatic clone) PMID:6961417
- tup (tailup): tup<unspecified> (somatic clone) PMID:17409113
- mor (moira): mor<2> (somatic clone) PMID:9256357; mor<4> (somatic clone) PMID:9256357
- Dsp1 (Dorsal switch protein 1): Dsp1<1> PMID:11139505
- exd (extradenticle): exd<1> PMID:7635057
- gcm (glial cells missing): gcm<Pyx> (supernumerary) PMID:11901125
- amos (absent MD neurons and olfactory sensilla): amos<Tft> PMID:12702685; amos<Tft> PMID:12702684

Phenotype: metathoracic laterotergite
A narrow sclerite between the (mesothoracic) postnotum (FBbt:00004588) and the first abdominal segment.
Identifier: FBbt:00004623
Synonyms: metapleurum
Parent terms: is a sclerite; part of metanotum
